Organism: Canis lupus familiaris
Source: Gene Ontology annotations
Aspect: molecular function
Evidence codes: IEA electronic annotation

Genes annotated directly (1):
- EPHA4 (EPH receptor A4): enables, IEA

GO term: DH domain binding
Binding to a DH (Dbl homology) domain of a protein. The DH domain contains three structurally conserved regions separated by more variable regions. It is composed of 11 alpha helices that are folded into a flattened, elongated alpha-helix bundle in which two of the three conserved regions, conserved region 1 (CR1) and conserved region 3 (CR3), are exposed near the centre of one surface. CR1 and CR3, together with a part of alpha-6 and the DH/PH (pleckstrin homology) junction site, constitute the Rho GTPase interacting pocket.
Identifier: GO:0097161
Parent terms: is a protein domain specific binding
